Organism: Homo sapiens
Source: Enrichr library CCLE Proteomics 2020
Set type: proteins with high abundance in a cell line or tissue by mass spectrometry
Resource: https://portals.broadinstitute.org/ccle

Genes (578):
ADGRG6, CDK6, TIGD2, IGF2BP3, RAP1A, UVSSA, FBXL3, GINS1, KLK8, TMEM41B, EDC3, MAFK, DIS3L, TESK2, LMF1, FEZ2, POLE3, ANP32E, TOP2B, SOCS6, GAS1, RHOU, CRIM1, DHX38, DDX41,
PCDHGB3, DRAM2, SCML2, RPRD1B, PRPF3, OTUD7B, CCDC71, SYNGR3, TASOR, EIF4E3, DDX55, BBS4, ZBTB46, KHNYN, C1QTNF6, TMEM39A, PM20D2, MTSS2, PTS, PHLDB2, METTL25, JDP2, CELSR2, APOBEC3B, SLC4A1AP,
ARHGAP32, ANAPC10, ZNF331, SIDT2, SLC2A13, RAB8B, HIVEP3, CDO1, ARNT, CFD, NFYC, HTATSF1, VTA1, TAB3, SAMD8, UNKL, PEX11A, UBE2E2, PSEN1, FOS, CLIP1, CDC40, GAB1, ZCCHC3, KDM6A,
UBE2E1, NVL, COPRS, ABCA5, HSD3B1, BZW2, KCTD3, E2F8, ADCY6, SLC7A2, XAGE2, RLIM, RPRD2, SORT1, RETREG1, PACSIN3, WDR53, LPAR1, SYNPO2, SDF2L1, SLC39A1, MYPN, SH2D4A, GRIP1, UBR7,
BOLA1, SEPHS1, VANGL1, KMT5A, TCEAL8, FSTL1, JPH2, TRMT13, PSG1, PDE4A, SLC39A4, PCDHGA10, DOCK5, ANKMY2, ITGB1BP1, ERO1A, MUC21, SDK1, NEDD4, FOXP2, CSGALNACT1, UPK1B, LRRC8C, MUC16, CD276,
LRIF1, FBXO6, TENM3, DDHD2, PTGFRN, RPAP2, FPR2, GATAD1, ANKZF1, BBS7, RGPD5, ZNF821, UBA3, RADX, VAV3, OVOL2, CD59, ADAMTS5, GATA2, P4HTM, ADCY5, TIGD1, ZRANB3, RFC2, IL17RA,
DDX59, PPIL4, PRKAB2, TIMELESS, HSPA2, HMBOX1, GRID2IP, EFNA1, FBXO3, TNFAIP8, PRSS22, DTNB, CTSL, PODXL2, MOXD1, MUTYH, VSIG10, FRMD4A, SETD2, MID1, GINM1, NAE1, IGFBP3, FAAP20, MIS18BP1,
UBE2E3, H2AC18, VWA1, MUC17, VWA5A, EZH1, ARID2, STK3, COL4A1, SLC11A2, TDG, RIOX2, TCHH, IGSF3, PPP4C, RIPOR2, PDZD2, FAM32A, DTNA, FNDC3B, NCAPG, ZNF66, ATP6V0A4, SNX27, TP63,
MDFIC, CASTOR2, GRAMD1C, CCND3, MTFR2, SLC22A23, MTBP, PRPF31, SLC35F6, PWP1, NEDD9, TMF1, NHS, TIGD5, PGM2, RNFT1, DCPH1, NKAPD1, SNTB2, KPNA5, ASPNAT, PRPF18, GFOD2, SLC4A7, CTDSP2,
SLCO2A1, GINS4, CHD9, TENM2, SPIDR, USP42, WT1, TFAP2A, FZD6, DNAJC15, CDC123, DCP2, CPNE2, TNIP2, GRAMD1B, PPM1L, HIPK1, STARD13, LDHA, WDR5B, ARHGEF3, DEPDC1, TACC1, VGLL3, POM121,
RIPK2, MFSD8, WDR83, SOWAHB, MCF2L, KITLG, WDR20, B4GALT4, MRAS, TBC1D12, NEK3, DNASE1L1, SLC44A2, MID2, FOSB, SAV1, THAP11, ZNF655, CDK10, ANO6, CDK3, FANCE, SGCE, ZNF33A, TMEM120A,
GTF2E1, TRIP4, TMED3, BRF2, LRP11, ARHGEF18, TDRKH, GINS3, ITGA1, DGKA, TMED5, FAM174B, IGFBPL1, SEMA4C, INSR, SLFN13, VTCN1, UBASH3B, INTS14, ZNF624, PDE4DIP, EIF5, TMED4, SCARB1, RHOB,
EED, ALPK3, DBR1, DLG5, SLC46A1, RNF4, CCNQ, PPWD1, ENTPD1, ZNF451, MPHOSPH8, MCL1, PSG8, S100A13, PURG, ZCCHC8, PTPRF, LIFR, PHF20, LTAP1, TECPR2, LRP2, AS3MT, SACK1D, FGD5,
ALPP, RAP2C, KIFC3, SLC2A3, COX16, PPP2R1B, EXOSC9, WDHD1, ALG10, ZCCHC9, SH3TC1, PHKA1, CHD1L, ZBED1, JPH3, KDM4B, NUCB2, SCD5, RAB31, ZNF654, ATP7B, DNMT3A, MTHFD1L, GATA3, PRKAA2,
RAD54B, SASH1, HYCC1, FTO, HERPUD1, FADD, SCAPER, CC2D2A, HSPA1L, TCAF2, ZWILCH, NUDT5, OSTC, NBN, POLL, RHOBTB3, EXO1, FAN1, RBM3, SUN1, SLC1A6, NIBAN3, CDC50A, ATRX, NDST2,
CDK13, DAGLB, DEGS1, PPP1R15B, MAGEA8, SUV39H2, PER1, NR4A3, FOXC2, MAK16, POGZ, ZMYM6, CENPQ, MTCL2, CAMK1D, DNAH5, NTN4, QRICH1, ADPGK, PRMT6, MT2A, FANCD2, ICA1, FRRS1, MOV10,
MCM4, MLH1, PPP2R3A, EHMT1, MTF2, ADAMTSL4, FANCI, PSG3, TAF1D, USP28, PMS2, TPBG, DAPP1, CPNE8, ZNF706, ITGA2, CAMK2G, SYNCRIP, CCNL1, VSTM2L, SFRP1, INTS13, FERMT2, AKTIP, UBE2Q1,
ADAR, SEC61A2, MGAT4A, MBNL2, DAG1, CFAP418, REV3L, TSPYL5, CTPS1, WEE1, CENPP, TMEM242, GPHRB, ZNF205, SSBP4, TARS3, LATS2, PHYH, CPNE5, ORAI1, MRFAP1, CYTH3, SLC25A33, ZBTB34, NAV2,
ARNT2, ZNF512B, NRK, CGA, CASTOR1, NGLY1, SEZ6L, PCDHB10, TFAP2B, MAGEA3, CERS1, SLC27A6, IGF1R, GINS2, PXDC1, ITSN2, SEMA4F, JMJD8, P2RX4, OTUD7A, SYDE2, NUMB, NACC2, VSIG10L, CDK1,
ATP11A, DAAM1, CERS5, SMS, DALRD3, TGFBR3, EML5, DIDO1, ATXN1L, IMMP2L, POLD3, ARHGEF4, CLIC4, RILPL1, LTF, CUL4A, DICER1, ACAD11, GOLPH3L, TENT5A, APOBEC3F, CRACDL, MTF1, HEATR3, DENND2B,
GLT8D1, POLD2, POLD1, KCTD15, PEDS1, CD320, ZFAND5, NOXA1, POLA2, ARIH1, EPS15L1, MAN1B1, LMAN2, CDH5, FOXK1, ZMYM1, RDX, OLR1, KLB, SLC25A17, TUFT1, NR2F6, GYS1, PSG6, ZCRB1,
TFRC, PIP5K1A, PYGL, BLNK, CHD1, RSBN1L, IQGAP1, SLC25A30, NT5DC1, COXFA4L3, PCID2, FREM2, DYNLL1, TDRP, PDGFA, HOMER2, ARID3A, ELL, CCDC106, TUBE1, RAB36, SLC5A6, FBXW8, RYK, RAD54L2,
PDE4D, FAM50A, RBM7, RALGAPA1, CEBPD, JRKL, RNF8, FYRD1, RFC3, NPDC1, POLA1, ZXDC, PLOD2, MIER3, CEP162, S100A3, SOX15, ITSN1, SGPP1, RAB11A, GNAO1, DDX46, TCP11L1, TMPPE, PDCL,
TBCCD1, LIMA1, TMTC2

Gene list: NCIH1568 LUNG TenPx15
